phosphatidylcholine biosynthetic process
Candida albicans SC5314, Gene Ontology annotations

The chemical reactions and pathways resulting in the formation of phosphatidylcholines, any of a class of glycerophospholipids in which the phosphatidyl group is esterified to the hydroxyl group of choline.

Identifier: GO:0006656
Synonyms: phosphatidylcholine anabolism; phosphatidylcholine biosynthesis; phosphatidylcholine formation; phosphatidylcholine synthesis
Parent terms: is a phosphatidylcholine metabolic process; is a glycerophospholipid biosynthetic process
Child terms with annotated genes: CDP-choline pathway (2)
Aspect: biological process
Evidence codes: IBA biological aspect of ancestor; IMP mutant phenotype; ISS sequence or structural similarity

Genes annotated directly (7):
- CAALFM_C305300CA (bifunctional choline kinase/ethanolamine kinase): involved in, IBA
- CHO2 (phosphatidylethanolamine N-methyltransferase): involved in, IBA
- EPT1: acts upstream of or within, IMP PMID:30792701
- GPC1: acts upstream of or within, IMP PMID:38072057 | involved in, IBA
- ICE2: acts upstream of or within, IMP PMID:38276033
- OPI3 (bifunctional phosphatidyl-N-methylethanolamine N-methyltransferase/phosphatidyl-N-dimethylethanolamine N-methyltransferase): involved in, IBA
- PCT1 (choline-phosphate cytidylyltransferase): acts upstream of or within, ISS PMID:12787355

Further genes annotated to more specific terms (1):
- SEC14 (phosphatidylinositol/phosphatidylcholine transfer protein)
